Organism: Homo sapiens
Source: ChEA3 tissue library, brain
Content: genes co-expressed with the factor in samples of this tissue

Co-expressed genes (300):
NDRG2, DNAJB2, BHLHE41, FAM107A, MTURN, THRA, CBX7, DTNA, TPPP, SLC6A1, KCNJ10, GNAO1, SIRPA, FGF1, GABBR1, SEPTIN4, NIPAL3, COBL, CPE, KCNJ9, ITPKB, PRNP, ATP6V1G2, TMCC2, MTSS2,
SH3GL2, GPRC5B, ITM2B, PTK2B, KLF9, ALDOC, RP5-1187M17.10, LANCL1, KIF5A, ATP1A2, FAIM2, NDRG4, ABCA2, CLDND1, GAS7, PPP1R16B, CDK18, PLEKHB1, ZBTB4, SPOCK2, SNAP91, NDRG1, ENO2, CTSF, LMTK1,
CPLX2, SRCIN1, JPH4, SCAMP5, FOXO4, ATP1B2, APBB1, KCNK1, TEF, YPEL3, AHCYL1, MBNL2, KNDC1, SLC12A5, GRIN2C, MT-ND2, PHYHIP, PSD2, IQSEC3, PPP2R2C, NFIX, NPTX1, MCF2L, TOM1L2, WBP2,
DLG4, NCDN, LGI3, STX1B, TUBB4A, ITPK1, CAMK2B, ABTB1, SLC22A17, BCAS1, TLE5, RNF11, B3GAT1, SELENOP, TNK2, SYNGR1, SPOCK1, CLIP3, TP53INP2, FAM131B, MT-ND3, RUNDC3A, RTN3, SNAP25, PPP2R5B,
SNPH, BRSK1, JPH3, MAN2A2, GOLGA7B, KIAA0513, RGS11, CAMKK2, ERMN, MAPK8IP3, IGSF8, IQSEC1, STXBP1, NR1D1, PTGDS, ARHGAP23, ZNF365, UBL3, SLC8A2, PPP1R1B, CNTNAP4, TMEM151B, DAAM2, GABRD, GABARAPL1,
PACSIN1, SCD5, CRYAB, RPH3A, GDI1, NEURL1, ATP6V0A1, SYT11, RASGRF1, SHTN1, MINK1, SUN2, GLUL, MLLT6, CKMT1B, GPR162, HPCAL4, SEPTIN8, ASPHD1, RHOB, ZCCHC24, OMG, CNTNAP1, NR1D2, IGIP,
SCN2B, CNDP1, NRXN2, OPALIN, DMTN, SLC17A7, FBXO41, APLP1, MOBP, FBXL16, DNM3, KCNAB2, RNF112, EIF4A2, PDZD4, GRAMD1B, CLSTN1, ATP2B2, ARHGEF25, NRN1, HTR5A, RTN1, PRRT1, BIN1, SYN1,
GNG7, SCN1B, TMEM144, MGLL, PEA15, HR, MAP3K10, PPP3R1, B4GAT1, AIFM3, GPM6B, SLC6A17, UNC5A, ADAM11, SPOCK3, RAB11FIP4, GABRG2, ANKH, HID1, MAPK8IP2, MADD, ROGDI, SERINC1, BCL2L2, KIF1A,
ZBTB47, PRR18, EEF1A2, ARHGEF4, PPFIA4, MAPK8IP1, RAPGEF3, KBTBD11, MOG, FXYD1, OGDHL, SYN2, AGAP2, SLC6A7, NTM, PLEKHH1, SOWAHA, PDIA2, GATM, RAB6A, YPEL4, C2orf72, KIFC2, PLP1, TPCN1,
MAPRE3, PDK4, FKBP8, CA11, DNM1, ST6GALNAC6, PLCXD3, IDS, PPM1H, MYRF, HCN2, TF, CAMTA2, SEPTIN5, PAIP2B, SV2A, RAP1GAP, CAMK2N1, PRRT2, SEMA3G, PREPL, TNXB, ADORA1, DNAJA4, DIRAS2,
LYNX1, TPD52, ACO2, DKK3, TMEM59L, PXK, NCS1, KCNIP2, CLSTN3, KCND2, ATP2B3, SULT4A1, NAPB, SPRYD3, MT-ND4L, TLE2, GRK2, ATP1A3, CAMKK1, SLAIN1, CSRP1, CHGB, NXPH3, JADE2, CRY2,
RBFOX1, IQSEC2, SLCO1A2, CDH22, MEF2D, CADM2, S100A1, VAMP2, ITM2C, CALN1, NDFIP1, CARNS1, CLCN4, CYP2J2, HLF, SNCB, ASPNAT, KCNC3, PHLDB1, CHN2, MYH14, KLC2, PIP5K1C, RCAN2, YPEL2

Transcription factor: MXI1 (MAX interactor 1, dimerization protein)
